Organism: Drosophila melanogaster
Source: Alliance of Genome Resources disease annotations
Evidence codes: IEA electronic annotation

Associated genes (1):
- CG3376 (uncharacterized protein): implicated via orthology, IEA based on SMPD1 (Hsa)

Disease: Niemann-Pick disease type B
A Niemann-Pick disease characterized by visceral involvement only and survival into adulthood that has material basis in an autosomal recessive mutation of the SMPD1 gene on chromosome 11p15.4.
Identifier: DOID:0070112
Synonyms: acid sphingomyelinase deficiency, visceral type; Niemann Pick's disease type B; Niemann-Pick disease, adult non neuronopathic; Niemann-Pick disease, non neuronopathic type; Niemann-Pick disease, visceral; sphingomyelin/cholesterol lipidosis
Parent terms: is a Niemann-Pick disease
